GO term: mitochondrial fusion
Species: Canis lupus familiaris
Database: Gene Ontology annotations
Description: Merging of two or more mitochondria within a cell to form a single compartment.
Identifier: GO:0008053
Synonyms: mitochondrion fusion
Parent terms: is a mitochondrion organization; is a organelle fusion
Child terms with annotated genes: stress-induced mitochondrial fusion (1); mitochondrial inner membrane fusion (1)
Aspect: biological process
Evidence codes: IBA biological aspect of ancestor; IEA electronic annotation; ISS sequence or structural similarity

Genes annotated directly (4):
- MIGA2 (mitoguardin 2): involved in, IEA; IBA
- MFN2 (mitofusin 2): involved in, IEA; IBA
- MFN1 (mitofusin 1): involved in, IEA; IBA
- PLD6 (phospholipase D family member 6): involved in, IEA; ISS

Genes annotated directly: involved in, IEA (8):
BAX, FUNDC1, GDAP1, MIGA1, PARL, RCC1L, SIRT3, USP30

Genes annotated directly: involved in, IBA; IEA (4):
BCL2A1, MCL1, NEXN, OPA1

Further genes annotated to more specific terms (2):
- MIMS1 (mitochondrial inner membrane scaffold 1)
- STOML2 (stomatin like 2)
